Organism: Macaca mulatta
Source: Gene Ontology annotations
Aspect: molecular function
Evidence codes: IBA biological aspect of ancestor; IEA electronic annotation

Genes annotated directly (2):
- ARRB1 (arrestin beta 1): enables, IEA
- ARRB2 (arrestin beta 2): enables, IBA; IEA

Further genes annotated to more specific terms (2):
- AGT (angiotensinogen)
- BDKRB2

GO term: angiotensin receptor binding
Binding to an angiotensin receptor.
Identifier: GO:0031701
Parent terms: is a G protein-coupled receptor binding
Child terms with annotated genes: type 1 angiotensin receptor binding (2); type 2 angiotensin receptor binding (1)
